Lymphoma_MontesMoreno08_31genes
Homo sapiens, GeneSigDB

Table 1 Genes overexpressed in follicular lymphoma Expression level is measured as the log2 mean expression of the series. * Note the stronger expression of GCET1 compared with other well-established GC markers  such as MME (CD10) and BCL6 (not shown in the table)  and novel GC markers such as KLHL6 and DTX1

Tissue: Lymphoma
Study organism: Human
Platform: Custom cDNA Array
Source paper: PMID 17898315, Table11

Genes (27):
SPIB FCER1G KLHL6 BCAT1 EOMES KLHL14 CD80 H4C2 ENPP2 TCL1A VPREB3 ALOX5 IRAG2 SMARCB1 MME CD19 DTX1 USP46 BCL7A H4C11 CD79A H4C8 H4C3 CD79B AICDA
HLA-DQB1 SYK
